microRNA set: ERMN
Species: Homo sapiens
Database: miEAA, NPInter mature

microRNAs (148):
hsa-miR-320a-3p hsa-miR-1236-3p hsa-miR-186-3p hsa-miR-3174 hsa-miR-3127-5p hsa-miR-365a-3p hsa-miR-9-3p hsa-miR-1266-5p hsa-miR-103a-2-5p hsa-miR-302b-3p hsa-miR-4253 hsa-miR-3190-5p hsa-miR-145-3p hsa-miR-181c-3p hsa-miR-4292 hsa-miR-221-3p hsa-miR-127-3p hsa-miR-1263 hsa-miR-100-3p hsa-miR-548c-3p hsa-miR-32-3p hsa-miR-155-3p hsa-miR-569 hsa-miR-199a-3p hsa-miR-548w
hsa-miR-2053 hsa-miR-449b-3p hsa-miR-557 hsa-miR-4304 hsa-miR-2114-3p hsa-miR-378a-3p hsa-miR-3199 hsa-miR-139-3p hsa-miR-299-3p hsa-miR-205-3p hsa-miR-495-3p hsa-miR-664a-3p hsa-miR-1224-3p hsa-miR-7-1-3p hsa-miR-548o-3p hsa-miR-4262 hsa-miR-219a-2-3p hsa-miR-507 hsa-miR-452-3p hsa-miR-1227-3p hsa-miR-548i hsa-miR-580-3p hsa-miR-3157-5p hsa-miR-26b-3p hsa-miR-192-3p
hsa-miR-1909-3p hsa-miR-3159 hsa-miR-181d-5p hsa-miR-377-3p hsa-miR-539-5p hsa-miR-1297 hsa-miR-4299 hsa-miR-181b-5p hsa-miR-4272 hsa-miR-196a-3p hsa-miR-501-3p hsa-miR-944 hsa-miR-548h-5p hsa-miR-223-3p hsa-miR-4324 hsa-miR-541-3p hsa-miR-593-3p hsa-miR-511-5p hsa-miR-629-3p hsa-miR-888-3p hsa-miR-2116-3p hsa-miR-2113 hsa-miR-3164 hsa-miR-577 hsa-miR-466
hsa-miR-548n hsa-miR-1915-3p hsa-miR-769-3p hsa-miR-382-3p hsa-miR-4328 hsa-miR-502-3p hsa-miR-548d-3p hsa-miR-606 hsa-miR-514a-3p hsa-miR-320c hsa-miR-15b-3p hsa-miR-338-3p hsa-miR-335-3p hsa-miR-425-3p hsa-miR-551b-3p hsa-miR-4310 hsa-miR-613 hsa-miR-374b-3p hsa-miR-624-3p hsa-miR-514b-3p hsa-miR-607 hsa-miR-3136-5p hsa-miR-26a-2-3p hsa-miR-520f-3p hsa-miR-107
hsa-miR-4274 hsa-miR-3156-5p hsa-miR-4329 hsa-miR-423-3p hsa-miR-4251 hsa-miR-320b hsa-miR-96-3p hsa-miR-4322 hsa-miR-4303 hsa-miR-130a-3p hsa-miR-320d hsa-miR-590-3p hsa-miR-1285-3p hsa-miR-548b-3p hsa-miR-616-3p hsa-miR-3183 hsa-miR-3168 hsa-miR-671-3p hsa-miR-877-3p hsa-miR-3184-5p hsa-miR-374a-3p hsa-miR-98-5p hsa-miR-302d-3p hsa-miR-222-3p hsa-miR-4311
hsa-miR-1914-3p hsa-miR-548a-5p hsa-miR-634 hsa-miR-642a-5p hsa-miR-203a-3p hsa-miR-181a-3p hsa-miR-548j-5p hsa-miR-494-3p hsa-miR-199b-3p hsa-miR-125b-2-3p hsa-miR-4264 hsa-miR-323b-3p hsa-miR-130b-3p hsa-miR-548p hsa-miR-1913 hsa-miR-367-3p hsa-miR-302f hsa-miR-579-3p hsa-miR-1323 hsa-miR-218-1-3p hsa-miR-548v hsa-miR-1231 hsa-miR-559
